Organism: Homo sapiens
Source: Enrichr library BioPlex 2017
Set type: proteins that physically interact with the named protein or belong to its complex
Resource: http://bioplex.hms.harvard.edu/

Genes (52):
ABCB6, ACADS, ALG10, ALG6, ALG8, ASIC1, ATL2, C1GALT1, ELOVL5, ENDOD1, FANCG, FASTKD2, FLCN, GHITM, GJA1, GPAA1, GPR137, HACL2, HPCAL1, HYAL2, INTS2, LMBR1, MDN1, MTOR, NCAPD2,
NCAPG, NCAPH, NDC1, NDUFB3, NT5C3A, ORC5, OSTC, PICK1, PIGA, PIGQ, PRAF2, RDH11, RER1, SLC30A5, SMC2, STEAP2, STEAP3, SUN1, TBL2, TLCD4, TMEM120B, TMEM181, TMEM214, TMUB2, UXS1,
VMP1, ZDHHC21

Gene list: DPEP1
